Organism: Homo sapiens
Source: ChEA3 tissue library, ovary
Content: genes co-expressed with the factor in samples of this tissue

Co-expressed genes (300):
KRIT1 MKLN1 ZNF800 EXOC4 CASD1 AC003989.3 POT1 SPRED1 OGT UBN2 ANKIB1 LMBR1 SOCS5 PLXDC2 CREB1 TIA1 AKAP9 PCGF5 ZNF518A PUM2 GLRX5 FBXL3 CREBRF WASL HBP1
BMPR2 ZBTB41 MORC3 TTC3 ATP2B4 ATM GTF2I TMEM248 GATAD1 AFF4 DPY19L4 NSG1 FHIP2A PNRC1 PPP1R9A RAB11FIP2 DDX17 GTPBP10 ZKSCAN1 FBXO11 ZMYM4 PPP4R2 VPS50 SF3B1 PEX1
ARL5A SUCO MARCHF7 ZNF680 CNST CCNT2 OMA1 ID4 SNX13 CARF TMEM260 TNKS ZMYM6 GOLM2 ZZZ3 ZNF451 ZC3H11A TMEM106B MINDY2 CD46 EPM2AIP1 TMEM87B EPC1 CLDN12 EPC2
MTERF1 DMTF1 NRIP1 SLC5A3 SP3 FBXL4 ZMYM2 PKP2 RICTOR SLC25A36 ZKSCAN5 PPIP5K2 RP11-342L8.2 ZNF160 LIFR MBNL3 DDX6 HIPK3 SRPK2 THADA NEK7 NDUFB4P6 UBE3A FBXO21 MTPN
POLR2M CFAP97 CYBRD1 SCAI PURB PCMTD1 SH3GLB1 SLC35A5 FEM1B PJA2 KANSL1L FAM20B TRIM4 MLH3 LPP COP1 ESYT2 MTND5P26 ZNF644 FOXN2 NHLRC2 MON2 THNSL1 ABI2 ZNF354B
PTPN4 SESN3 SPG11 XIAP USP15 AP000769.1 FNIP1 CTNNB1 NCOA1 PHIP IMPACT HNRNPLL ZNF708 DCTN4 IREB2 OXR1 TRPM7 ZNF678 SLC25A40 GABPA RBM27 PKN2 ZNF117 NR2C2 SPAST
ZBED8L PCMTD2 ZFR BMPR1B SACK1A CTDSPL2 ZBTB44 KMT2C ZNF107 ZNF322 LRPPRC STON1 B3GNT2 PLCG2 BBS10 ZNF148 AL590762.10 BKGD ZNF124 AVL9 AKIRIN1P1 SECISBP2L MTND2P2 MBNL2 ZNF770
TMED10 ZBTB38 PODXL CEP68 BTAF1 HEATR1 KCTD12 PPM1A RIMBP3 BMPR1A CUL5 SOS2 ATF7IP EXOC1 AGL ZNF441 PGAP1 CCDC6 TSC22D1 RSBN1L ZBED6 DMXL1 ALG10B MEX3C KLF3
MBOAT1 KATNBL1 PARP4 PDCD4 MFN1 SNX1 NR1D2 SCARB2 ARPC5 DENND6A GTF2A1 LGALS8 KIDINS220 REST RIF1 BNIP3P40 SLC30A6 SYPL1 TCP11L2 ZNF394 VPS13C RP11-301M17.2 MDFIC COG5 PALS2
SLC37A3 MOB1A LMAN1 XPO1 ZYG11B EDEM3 DENND11 C5orf24 HS2ST1 SCAF11 ZNF254 TRAPPC8 ZMYM1 LEPROT LRRC58 TRMT1L TBC1D15 PPP1R15B STEAP2 PPP4R3B VKORC1L1 PTPN14 C1QTNF7 ZNF626 ZNF641
MEF2A SUGT1 GTF2IRD2B ZNF623 UBR2 ARHGAP12 STAM2 ZC3H6 LCA5 ATOSA GPCPD1 ARHGAP5 SH3YL1 TNKS2 RBBP4 FRMD4B ATP2B1 PTPRG FAM8A1 PDCD6IP HECTD2 PWWP2A SAMTOR MYSM1 BTBD8
AC104058.1 RO60 CAPZA2 TANK PHF20L1 FPGT JMJD1C TRAPPC11 ELF2 RP11-580P21.1 USP53 ACAP2 BIRC6 ZNF43 YTHDF3 AHR RHOQ RIMBP3C PREPL ZNF559 HSPE1P11 NCKAP1 SLC16A9 TES OR2X1P

Transcription factor: ZNF655 (zinc finger protein 655)
